IMP metabolic process
Gallus gallus, Gene Ontology annotations

The chemical reactions and pathways involving IMP, inosine monophosphate.

Identifier: GO:0046040
Synonyms: IMP metabolism
Parent terms: is a purine ribonucleotide metabolic process; is a purine ribonucleoside monophosphate metabolic process
Child terms with annotated genes: IMP biosynthetic process (12); IMP catabolic process (2)
Aspect: biological process
Evidence codes: IBA biological aspect of ancestor; IDA direct assay; ISS sequence or structural similarity

Genes annotated directly (4):
- HPRT1 (hypoxanthine phosphoribosyltransferase 1): involved in, ISS
- NT5C2 (5'-nucleotidase, cytosolic II): involved in, IDA PMID:6060459; IBA
- ADSS2 (adenylosuccinate synthase 2): involved in, IBA
- ADSS1 (adenylosuccinate synthase 1): involved in, IBA

Further genes annotated to more specific terms (13):
XDH, PAICS, AMPD1, AMPD3, AMPD2, GART, ADSL, NT5C1A, GARTL, ATIC, APRT, PPAT, LOC769866
